Dysmenorrhea
Rattus norvegicus, Rat Genome Database disease ontology annotations

Painful menstruation.

Identifier: DOID:9008644
Synonyms: Dysmenorrheas; Menstrual Pain; Menstrual Pains; Painful Menstruation; Painful Menstruations
Parent terms: is a Menstruation Disturbances; is a Pelvic Pain
Evidence codes: ISO sequence orthology

Genes annotated directly (5):
- Avp (arginine vasopressin): ISO from CTD PMID:10440088
- Cyp2d4 (cytochrome P450, family 2, subfamily d, polypeptide 4): severity, ISO PMID:11055624
- Dnmt3b (DNA methyltransferase 3 beta): ISO PMID:22572543
- Gstm1 (glutathione S-transferase mu 1): severity, ISO PMID:11055624
- Oxt (oxytocin/neurophysin I prepropeptide): ISO from CTD PMID:10440088
